Gene list: KEGG_NEUROACTIVE_LIGAND_RECEPTOR_INTERACTION
Species: Homo sapiens
Database: MSigDB 2026.2.Hs, KEGG legacy pathways
Description: Neuroactive ligand-receptor interaction
Exact source: hsa04080

Members (272):
ADCYAP1R1, ADORA1, ADORA2A, ADORA2B, ADORA3, ADRA1A, ADRA1B, ADRA1D, ADRA2A, ADRA2B, ADRA2C, ADRB1, ADRB2, ADRB3, AGTR1, AGTR2, APLNR, AVPR1A, AVPR1B, AVPR2, BDKRB1, BDKRB2, BRS3, C3AR1, C5AR1,
CALCR, CALCRL, CCKAR, CCKBR, CGA, CHRM1, CHRM2, CHRM3, CHRM4, CHRM5, CHRNA1, CHRNA10, CHRNA2, CHRNA3, CHRNA4, CHRNA5, CHRNA6, CHRNA7, CHRNA9, CHRNB1, CHRNB2, CHRNB3, CHRNB4, CHRND, CHRNE,
CHRNG, CNR1, CNR2, CRHR1, CRHR2, CSH1, CTSG, CYSLTR1, CYSLTR2, DRD1, DRD2, DRD3, DRD4, DRD5, EDNRA, EDNRB, F2, F2R, F2RL1, F2RL2, F2RL3, FPR1, FPR2, FPR3, FSHB,
FSHR, GABBR1, GABBR2, GABRA1, GABRA2, GABRA3, GABRA4, GABRA5, GABRA6, GABRB1, GABRB2, GABRB3, GABRD, GABRE, GABRG1, GABRG2, GABRG3, GABRP, GABRQ, GABRR1, GABRR2, GALR1, GALR2, GALR3, GCGR,
GH1, GH2, GHR, GHRHR, GHSR, GIPR, GLP1R, GLP2R, GLRA1, GLRA2, GLRA3, GLRB, GNRHR, GPR156, GPR35, GPR50, GPR83, GRIA1, GRIA2, GRIA3, GRIA4, GRID1, GRID2, GRIK1, GRIK2,
GRIK3, GRIK4, GRIK5, GRIN1, GRIN2A, GRIN2B, GRIN2C, GRIN2D, GRIN3A, GRIN3B, GRM1, GRM2, GRM3, GRM4, GRM5, GRM6, GRM7, GRM8, GRPR, GZMA, HCRTR1, HCRTR2, HRH1, HRH2, HRH3,
HRH4, HTR1A, HTR1B, HTR1D, HTR1E, HTR1F, HTR2A, HTR2B, HTR2C, HTR4, HTR5A, HTR6, HTR7, KISS1R, LEP, LEPR, LHB, LHCGR, LPAR1, LPAR2, LPAR3, LPAR4, LPAR6, LTB4R, LTB4R2,
MAS1, MC1R, MC2R, MC3R, MC4R, MC5R, MCHR1, MCHR2, MLNR, MTNR1A, MTNR1B, NMBR, NMUR1, NMUR2, NPBWR1, NPBWR2, NPFFR1, NPFFR2, NPY1R, NPY2R, NPY4R, NPY5R, NR3C1, NTSR1, NTSR2,
OPRD1, OPRK1, OPRL1, OPRM1, OXTR, P2RX1, P2RX2, P2RX3, P2RX4, P2RX5, P2RX6, P2RX7, P2RY1, P2RY10, P2RY11, P2RY13, P2RY14, P2RY2, P2RY4, P2RY6, P2RY8, PARD3, PLG, PRL, PRLHR,
PRLR, PRSS1, PRSS2, PRSS3, PTAFR, PTGDR, PTGER1, PTGER2, PTGER3, PTGER4, PTGFR, PTGIR, PTH1R, PTH2R, RXFP1, RXFP2, S1PR1, S1PR2, S1PR3, S1PR4, S1PR5, SCTR, SSTR1, SSTR2, SSTR3,
SSTR4, SSTR5, TAAR1, TAAR2, TAAR5, TAAR6, TAAR8, TAAR9, TACR1, TACR2, TACR3, TBXA2R, THRA, THRB, TRHR, TRPV1, TSHB, TSHR, TSPO, UTS2R, VIPR1, VIPR2
